# positive regulation of leukotriene production involved in inflammatory response (GO:0035491)

Organism: Mus musculus
Source: miEAA, GO Annotations indirect mature

microRNAs (15):
mmu-miR-30d-5p mmu-miR-30e-5p mmu-miR-3470b mmu-miR-320-3p mmu-miR-599 mmu-miR-1943-5p mmu-miR-224-5p mmu-miR-875-3p mmu-miR-1894-3p mmu-miR-30c-5p mmu-miR-30b-5p mmu-miR-125b-2-3p mmu-miR-1970 mmu-miR-384-5p mmu-miR-30a-5p
